Organism: Mus musculus
Source: MSigDB 2026.2.Mm, Mammalian Phenotype Ontology

Members (31):
- Abhd2 (abhydrolase domain containing 2)
- Adcyap1r1 (adenylate cyclase activating polypeptide 1 receptor 1)
- Agpat1 (1-acylglycerol-3-phosphate O-acyltransferase 1)
- Akr1c18 (aldo-keto reductase family 1, member C18)
- Bmi1 (Bmi1 proto-oncogene, polycomb ring finger)
- Bmpr1b (bone morphogenetic protein receptor, type 1B)
- Cbs (cystathionine beta-synthase)
- Csf1r (colony stimulating factor 1 receptor)
- Csf2 (colony stimulating factor 2 (granulocyte-macrophage))
- Drd2 (dopamine receptor D2)
- Fshr (follicle stimulating hormone receptor)
- Ghr (growth hormone receptor)
- Gnrh1 (gonadotropin releasing hormone 1)
- Grem2 (gremlin 2, DAN family BMP antagonist)
- Hoxa5 (homeobox A5)
- Il2rg (interleukin 2 receptor, gamma chain)
- Kdm3b (KDM3B lysine (K)-specific demethylase 3B)
- Lep (leptin)
- Lepr (leptin receptor)
- Nhlh2 (nescient helix loop helix 2)
- Nos2 (nitric oxide synthase 2, inducible)
- Nos3 (nitric oxide synthase 3, endothelial cell)
- Nr2c2 (nuclear receptor subfamily 2, group C, member 2)
- Nr2f2 (nuclear receptor subfamily 2, group F, member 2)
- Nsmf (NMDA receptor synaptonuclear signaling and neuronal migration factor)
- Scd1 (stearoyl-Coenzyme A desaturase 1)
- Tac2 (tachykinin 2)
- Tacr3 (tachykinin receptor 3)
- Tnfaip3 (tumor necrosis factor, alpha-induced protein 3)
- Ube2q1 (ubiquitin-conjugating enzyme E2Q family member 1)
- Uchl1 (ubiquitin carboxy-terminal hydrolase L1)

Set: MP_ABNORMAL_DIESTRUS
any anomaly or aberrant timing of the last phase of the estrous cycle, during which unfertilized eggs are eliminated, the vagina and vulva are at a minimum size, and new follicles begin to undergo a rapid growth for the next ovulation; if pregnancy does not occur, the metestrous phase is ultimately followed by the diestrous phase
Exact source: MP:0009010
